Organism: Caenorhabditis elegans
Source: Alliance of Genome Resources curated wild-type expression

Genes expressed here (4):
- ceh-6 (Homeobox protein ceh-6): (Nematoda Life Stage, immunohistochemistry) PMID:11171402
- cki-1 (Cyclin-dependent kinase inhibitor 1): (Nematoda Life Stage, in situ reporter) PMID:9716524
- nlp-26 (Neuropeptide-Like Protein): (L3 larva Ce, in situ reporter) PMID:32439759; (L2 larva Ce, in situ reporter) PMID:32439759
- ref-2 (Zinc finger transcription factor ref-2): (Nematoda Life Stage, immunohistochemistry) PMID:12091304

Structure: P5.a
descendent cell of P5, anterior
Identifier: WBbt:0006881
Parent terms: is a post-embryonic cell
